# Plasma cells, Liver

Organism: Mus musculus
Source: singleCellBase
Tissue: Liver

Markers, PMID 32513687 (1):
Cox6a2

Papers: Hepatocyte-specific TAK1 deficiency drives RIPK6 kinase-dependent inflammation to promote liver fibrosis and hepatocellular carcinoma
